GO term: dendritic cell chemotaxis
Species: Macaca mulatta
Database: Gene Ontology annotations
Description: The movement of a dendritic cell in response to an external stimulus.
Identifier: GO:0002407
Parent terms: is a leukocyte chemotaxis; is a dendritic cell migration
Child terms with annotated genes: myeloid dendritic cell chemotaxis (2)
Aspect: biological process
Evidence codes: IEA electronic annotation

Genes annotated directly: involved in, IEA (6):
CCL19 CCL21 CXCR1 CXCR2 GPR183 TRPM4

Further genes annotated to more specific terms (1):
- CCR7 (C-C motif chemokine receptor 7)
